CTC-523E23.8
Homo sapiens, miEAA, NPInter mature

microRNAs (7):
- hsa-miR-379-3p
- hsa-miR-135b-5p
- hsa-miR-196b-3p
- hsa-miR-212-5p
- hsa-miR-892c-3p
- hsa-miR-375-3p
- hsa-miR-3529-5p
